# GO0030216 keratinocyte differentiation

Organism: Mus musculus
Source: miEAA, miRWalk GO mature

microRNAs (23):
- mmu-miR-101a-3p
- mmu-miR-122-5p
- mmu-miR-124-3p
- mmu-miR-136-5p
- mmu-miR-146a-5p
- mmu-miR-149-5p
- mmu-miR-15a-5p
- mmu-miR-181a-5p
- mmu-miR-181b-5p
- mmu-miR-199a-3p
- mmu-miR-19b-3p
- mmu-miR-203-3p
- mmu-miR-24-3p
- mmu-miR-26a-5p
- mmu-miR-301b-3p
- mmu-miR-31-5p
- mmu-miR-324-3p
- mmu-miR-340-5p
- mmu-miR-34a-5p
- mmu-miR-34b-5p
- mmu-miR-503-5p
- mmu-miR-758-3p
- mmu-miR-92a-3p
